GO term: regulation of TOR signaling
Species: Bos taurus
Database: Gene Ontology annotations
Description: Any process that modulates the frequency, rate or extent of TOR signaling.
Identifier: GO:0032006
Synonyms: regulation of target of rapamycin signaling pathway; regulation of target of rapamycin signalling pathway; regulation of TOR signaling pathway; regulation of TOR signalling pathway
Parent terms: is a regulation of intracellular signal transduction
Regulates: regulates TOR signaling
Child terms with annotated genes: negative regulation of TOR signaling (50); positive regulation of TOR signaling (66); regulation of TORC1 signaling (89); regulation of TORC2 signaling (9)
Aspect: biological process
Evidence codes: IBA biological aspect of ancestor; IEA electronic annotation; ISS sequence or structural similarity

Genes annotated directly (6):
- SACK1D (scaffolding CK1 anchoring protein D): involved in, ISS; IBA; IEA
- ROS1 (ROS proto-oncogene 1, receptor tyrosine kinase): involved in, IBA
- GBA1 (glucosylceramidase beta 1): involved in, IEA; ISS
- FBXO9 (F-box protein 9): involved in, IEA; ISS
- FLCN (folliculin): involved in, ISS
- TMEM127 (transmembrane protein 127): involved in, IBA

Genes annotated directly: involved in, IEA (7):
ARAF, GNA12, GPAT3, LAMTOR3, PKHD1, RRAGB, TBCK

Further genes annotated to more specific terms (110):
- A0AAA9RZ99
- AKT1 (AKT serine/threonine kinase 1)
- AKT1S1 (AKT1 substrate 1)
- ARMH4 (armadillo like helical domain containing 4)
- ATM (ATM serine/threonine kinase)
- ATP6AP1 (ATPase H+ transporting accessory protein 1)
- ATP6V0C (ATPase H+ transporting V0 subunit c)
- ATP6V0D1 (ATPase H+ transporting V0 subunit d1)
- ATP6V1A (ATPase H+ transporting V1 subunit A)
- ATP6V1D (ATPase H+ transporting V1 subunit D)
- CASTOR1 (cytosolic arginine sensor for mTORC1 subunit 1)
- CASTOR2 (cytosolic arginine sensor for mTORC1 subunit 2)
- CCL5 (C-C motif chemokine ligand 5)
- CLEC16A (C-type lectin domain containing 16A)
- CTNS (cystinosin, lysosomal cystine transporter)
- CUL3 (cullin 3)
- DDIT4 (DNA damage inducible transcript 4)
- DEPDC5 (DEP domain containing 5, GATOR1 subcomplex subunit)
- DEPTOR (DEP domain containing MTOR interacting protein)
- DGKQ (diacylglycerol kinase theta)
- ENDOG (endonuclease G)
- EP300 (E1A binding protein p300)
- F3 (coagulation factor III, tissue factor)
- FNIP1 (folliculin interacting protein 1)
- FNIP2 (folliculin interacting protein 2)
- G3N118
- GABARAP (GABA type A receptor-associated protein)
- GH1 (growth hormone 1)
- GPR137 (G protein-coupled receptor 137)
- GPR137B (G protein-coupled receptor 137B)
- GSK3A (glycogen synthase kinase 3 alpha)
- GSK3B (glycogen synthase kinase 3 beta)
- HDAC3 (histone deacetylase 3)
- HTR6 (5-hydroxytryptamine receptor 6)
- ITFG2 (integrin alpha FG-GAP repeat containing 2)
- KICS2 (KICSTOR subunit 2)
- KLHL22 (kelch like family member 22)
- KPTN (kaptin, actin binding protein)
- LAMTOR1 (late endosomal/lysosomal adaptor, MAPK and MTOR activator 1)
- LAMTOR2 (late endosomal/lysosomal adaptor, MAPK and MTOR activator 2)
- LAMTOR4 (late endosomal/lysosomal adaptor, MAPK and MTOR activator 4)
- LAMTOR5 (late endosomal/lysosomal adaptor, MAPK and MTOR activator 5)
- LARS1 (leucyl-tRNA synthetase 1)
- LEP (leptin)
- LOC132345539 (ragulator complex protein LAMTOR5-like)
- LOC507930 (ras-related GTP-binding protein C-like)
- LOC539009 (ras-related GTP-binding protein A)
- MAPK3 (mitogen-activated protein kinase 3)
- MAPKAPK5 (MAPK activated protein kinase 5)
- MAT2A (methionine adenosyltransferase 2A)
- MINAR1 (membrane integral NOTCH2 associated receptor 1)
- MIOS (meiosis regulator for oocyte development)
- MLST8 (MTOR associated protein, LST8 homolog)
- NCKAP1L (NCK associated protein 1 like)
- NLK (nemo like kinase)
- NPC1 (NPC intracellular cholesterol transporter 1)
- NPRL2 (NPR2 like, GATOR1 complex subunit)
- NPRL3 (NPR3 like, GATOR1 complex subunit)
- OGT (O-linked N-acetylglucosamine (GlcNAc) transferase)
- OTUD5 (OTU deubiquitinase 5)
- PIH1D1 (PIH1 domain containing 1)
- PIM1 (Pim-1 proto-oncogene, serine/threonine kinase)
- PIP4P1 (phosphatidylinositol-4,5-bisphosphate 4-phosphatase 1)
- PREX1 (phosphatidylinositol-3,4,5-trisphosphate dependent Rac exchange factor 1)
- PREX2 (phosphatidylinositol-3,4,5-trisphosphate dependent Rac exchange factor 2)
- PRKACA (protein kinase cAMP-activated catalytic subunit alpha)
- PRKACB (protein kinase cAMP-activated catalytic subunit beta)
- PSENEN (presenilin enhancer, gamma-secretase subunit)
- RELN (reelin)
- RHEB (Ras homolog, mTORC1 binding)
- RHEBL1 (RHEB like 1)
- RNF152 (ring finger protein 152)
- RNF167 (ring finger protein 167)
- RPS6KA1 (ribosomal protein S6 kinase A1)
- RPS6KB1 (ribosomal protein S6 kinase B1)
- RPTOR (regulatory associated protein of MTOR complex 1)
- RRAGA (Ras related GTP binding A)
- RRAGC (Ras related GTP binding C)
- RRAGD (Ras related GTP binding D)
- SAMTOR (S-adenosylmethionine sensor upstream of mTORC1)
- SAR1A (secretion associated Ras related GTPase 1A)
- SAR1B (secretion associated Ras related GTPase 1B)
- SEC13 (SEC13 homolog, nuclear pore and COPII coat complex component)
- SEH1L (SEH1 like nucleoporin)
- SESN1 (sestrin 1)
- SESN2 (sestrin 2)
- SESN3 (sestrin 3)
- SH3BP4 (SH3 domain binding protein 4)
- SIRT1 (sirtuin 1)
- SLC38A9 (solute carrier family 38 member 9)
- SMCR8 (SMCR8-C9orf72 complex subunit)
- SPAAR (small regulatory polypeptide of amino acid response)
- SRC (SRC proto-oncogene, non-receptor tyrosine kinase)
- SRMS (src-related kinase lacking C-terminal regulatory tyrosine and N-terminal myristylation sites)
- STAMBPL1 (STAM binding protein like 1)
- STING1 (stimulator of interferon response cGAMP interactor 1)
- STK11 (serine/threonine kinase 11)
- SYK (spleen associated tyrosine kinase)
- SZT2 (SZT2 subunit of KICSTOR complex)
- TBC1D7 (TBC1 domain family member 7)
- TBK1 (TANK binding kinase 1)
- TIPE1 (TNF alpha induced protein 8 like 1)
- TSC2 (TSC complex subunit 2)
- TULP3 (TUB like protein 3)
- UBR1 (ubiquitin protein ligase E3 component n-recognin 1)
- USP32 (ubiquitin specific peptidase 32)
- USP4 (ubiquitin specific peptidase 4)
- WDR24 (WD repeat domain 24)
- WDR59 (WD repeat domain 59)
- YWHAZ (tyrosine 3-monooxygenase/tryptophan 5-monooxygenase activation protein zeta)
